Organism: Candida albicans SC5314
Source: Gene Ontology annotations
Aspect: cellular component
Evidence codes: IBA biological aspect of ancestor; IDA direct assay; IEA electronic annotation

Genes annotated directly (3):
- KAR3 (Kar3p): located in, IEA | is active in, IBA
- CDC15 (serine/threonine protein kinase): located in, IDA PMID:29891974
- CDC14 (phosphoprotein phosphatase): located in, IEA | is active in, IBA

Genes annotated directly: located in, IEA (13):
ASK1, BMH1, CDC24, CDC5, CDC55, DAD1, DAD2, DAD3, DAD4, DAM1, DUO1, KIN3, STU2

Genes annotated directly: is active in, IBA (5):
- CAALFM_C107360WA (uncharacterized protein)
- CAALFM_C112660WA (coiled-coil domain-containing protein)
- CSM1
- ESP1 (separase)
- KIP1 (Kip1p)

Further genes annotated to more specific terms (13):
ASE1, CAALFM_C102240WA, CAALFM_C111250WA, CAALFM_C205270WA, CAALFM_C307770CA, CAALFM_C702780WA, CDC28, CDC48, CLB2, IPL1, KIP3, MAD2, RPN8

GO term: mitotic spindle
A spindle that forms as part of mitosis. Mitotic and meiotic spindles contain distinctive complements of proteins associated with microtubules.
Identifier: GO:0072686
Parent terms: is a spindle
Child terms with annotated genes: mitotic spindle astral microtubule (3); mitotic spindle pole (1); mitotic spindle midzone (16); mitotic spindle microtubule (5)
